# PRDM1 (PR/SET domain 1)

Organism: Homo sapiens
Source: ChEA3, GTEx co-expression library
Content: the 300 genes whose expression follows the factor's most closely across GTEx samples

Co-expressed genes (300):
DAPP1, TMOD3, ARF6, CRYBG1, GNA15, RAP2B, TMEM40, IL1RN, ZNF185, CRYBG2, VSIG10L, CYSRT1, CNFN, TTC22, SAMD9, RNF223, PLEKHM1, EPHA2, MALL, ERO1A, PPL, ZDHHC13, PRSS27, RCOR1, TMPRSS11E,
MUC21, SMAGP, LPAR5, SPRR3, RNF222, DSG3, RAET1L, MAB21L4, TTC9, EPS8L1, S100A14, EMP1, TGM1, SACK1A, VPS4B, KLK10, RABGGTA, DSC2, SERPINB2, TICAM1, ARHGAP27, A2ML1, KRT78, TMPRSS11F, GRHL3,
TRIM16, CIMAP2, GJB2, ANXA1, ESPL1, C6orf132, TMPRSS11B, SPINK5, KLK13, EPHA1, DSG1-AS1, PAX9, GID8, CSTA, CRCT1, LINC01269, RAET1E, SPRR1A, S100A16, ECM1, PADI1, CLIC3, SERPINB13, SCEL, KRT13,
ENDOU, FUT6, TGM3, YOD1, PTK6, CRNN, TMPRSS11D, USP6NL, MPZL3, ZSWIM4, DBNL, MAL, LINC02178, EPGN, DTX2, PTBP3, C1orf116, GDPD3, PRSS22, TACSTD2, CAPN1, DGKA, SIRT7, BMAL2, NCCRP1,
FUT3, ZNF562, RAB25, EPIST, GPR78, TMPRSS11A, CDCP1, ARK2N, KRT4, PPP4R1, EDAR, RHCG, NIBAN2, C15orf62, NMU, CSTB, SH3BP1, CAPN14, IL36A, PGM2, NUAK2, IVL, N4BP3, TPRG1, LYPD2,
PHACTR4, EVPLL, GRHL1, MPZL2, MAL2, FGFBP1, GBP6, RNF225, MACROH2A1, SACK1H, OTOP3, SULT2B1, VPS37B, EREG, RIOK3, BCL10, TPRXL, SPRR1B, BARX2, SPRR2A, ZNF431, LINC00958, EHF, ATP11B, TMEM184A,
FABP5, MROH6, PLD2, TMPRSS11BNL, PITX1, ABTB3, EVPL, TMEM154, RIPK4, SERPINB1, LINC02487, SPINK7, NAGK, PYM1, KCTD5, GRPEL2, TMPRSS11GP, KLK12, RAB10, TMEM79, PIM1, SPINT1, SDCBP2, PPP2R2A, LINC02323,
PRRG4, LYPD3, SH2D3A, FAM135A, LAD1, TGFA, FAM25A, IL18, FALEC, USH1G, SERPINB3, MTA2, N4BP1, CLCA2, SPRR2D, RELCH, GSTP1, TXNDC17, F11R, HES2, S100A2, DUSP5, ITPKC, OSTF1, MAB21L3,
CCDC120, SFN, MREG, GJB6, UGT1A7, TXN, GIPC1, C19orf33, TTLL12, ADH7, PELI1, SH3GL1, NBEAL2, GRN, ATG9B, LINC02538, MARK2, DYNAP, DUOXA1, ZNF426, B3GNT8, CRABP2, TNFRSF10A, RCC2, TBX6,
DHRS1, TCAF2, ZDHHC5, CDKN2B, RIT1, FBXW10B, AQP3, VAMP8, S100A8, GLTP, STK24, CAPZA1, DENND2D, NHERF1, PLEKHN1, GPR87, RHOD, MAPK13, WDR26, TUBA1C, ZNF430, SERTAD2, IQANK1, ARPC2, SOWAHC,
PKP3, S100A10, NOD2, RAET1G, IL12A-AS1, CALML3, KLK11, LY6D, TMPRSS4, ADGRF1, ABI1, DUSP11, SPNS2, PROM2, REEP4, FBXO46, ABHD17C, SCEL-AS1, TP53I3, SCAMP2, FZD10, SLK, GRB7, RHBDL2, FTLP10,
GNAI3, PRKCH, RAB38, KRT6A, HCG22, SOX15, ESRP1, CSK, FAM110C, PGLYRP3, DCLRE1C, ACAP2, ZBTB5, NLRX1, CLINT1, NIPAL1, MEAK7, EPS8L2, S100A9, ZBTB7C, LINC00330, OVOL1, ANKRD20A11P, KLK8, SLC25A43
